# Abnormal Hair Cycle MP:0000427

Organism: Mus musculus
Source: Enrichr library MGI Mammalian Phenotype Level 4 2024
Set type: genes associated with a phenotype
Resource: http://www.informatics.jax.org/

Genes (36):
Acer1, Barx2, Bdnf, Bmal1, C8ORF44-SGK3, Clock, Ctsd, Ctsl, Dgat1, Dsg3, Edar, Egfr, Farp2, Fgf5, Gata3, Gk5, Gsdma, Hoxc13, Hr, Itpr3, Krt17, Krt76, Ksr1, Lrig1, Myo5a,
Mysm1, Nsun2, Ntf5, Prlr, Rassf9, Rgn, Scd1, Tmem79, Trpv1, Zdhhc13, Zdhhc21
